positive regulation of G2/MI transition of meiotic cell cycle
Aspergillus nidulans FGSC A4, Gene Ontology annotations

Any signaling pathway that activates or increases the activity of a cell cycle cyclin-dependent protein kinase to modulate the switch from G2 phase to MI phase of the meiotic cell cycle.

Identifier: GO:0110032
Parent terms: is a regulation of G2/MI transition of meiotic cell cycle; is a positive regulation of meiotic cell cycle phase transition; is a positive regulation of cell cycle G2/M phase transition
Regulates: positively regulates G2/MI transition of meiotic cell cycle
Aspect: biological process
Evidence codes: IBA biological aspect of ancestor

Genes annotated directly (1):
- nimT (tyrosine protein phosphatase nimT): involved in, IBA
